Organism: Homo sapiens
Source: Harmonizome dataset ClinVar Gene-Phenotype Associations 2025
Set type: phenotype
Association: gene-phenotype associations by crowd-sourced curation
Measurement: genetic association by literature curation

Genes (27):
- ANO3 (anoctamin 3)
- AOPEP (aminopeptidase O (putative))
- ARSL (arylsulfatase L)
- ATP1A3 (ATPase Na+/K+ transporting subunit alpha 3)
- BRF1 (BRF1 general transcription factor IIIB subunit)
- CACNA1B (calcium voltage-gated channel subunit alpha1 B)
- CAMK2B (calcium/calmodulin dependent protein kinase II beta)
- CHD7 (chromodomain helicase DNA binding protein 7)
- COL6A3 (collagen type VI alpha 3 chain)
- EIF2AK2 (eukaryotic translation initiation factor 2 alpha kinase 2)
- GCH1 (GTP cyclohydrolase 1)
- GLI3 (GLI family zinc finger 3)
- GNAL (G protein subunit alpha L)
- KANSL1 (KAT8 regulatory NSL complex subunit 1)
- KCNQ2 (potassium voltage-gated channel subfamily Q member 2)
- KMT2B (lysine methyltransferase 2B)
- KMT2D (lysine methyltransferase 2D)
- MBTPS2 (membrane bound transcription factor peptidase, site 2)
- MECR (mitochondrial trans-2-enoyl-CoA reductase)
- PJVK (pejvakin)
- PRKRA (protein activator of interferon induced protein kinase EIF2AK2)
- SCN2A (sodium voltage-gated channel alpha subunit 2)
- SDHA (succinate dehydrogenase complex flavoprotein subunit A)
- SLC2A1 (solute carrier family 2 member 1)
- TH (tyrosine hydroxylase)
- VPS11 (VPS11 core subunit of CORVET and HOPS complexes)
- VPS16 (VPS16 core subunit of CORVET and HOPS complexes)

Gene list: Dystonia
